Organism: Homo sapiens
Source: Harmonizome dataset CTD Gene-Chemical Interactions
Set type: chemical
Association: gene-chemical associations by manual literature curation
Measurement: association by literature curation

Genes (18):
- BIRC3 (baculoviral IAP repeat containing 3)
- CASP3 (caspase 3)
- CFTR (CF transmembrane conductance regulator)
- CGB3 (chorionic gonadotropin subunit beta 3)
- CREB1 (cAMP responsive element binding protein 1)
- CRH (corticotropin releasing hormone)
- CRYAB (crystallin alpha B)
- FCER2 (Fc epsilon receptor II)
- GAST (gastrin)
- HGF (hepatocyte growth factor)
- IFNG (interferon gamma)
- IL12A (interleukin 12A)
- IL12B (interleukin 12B)
- IL12RB1 (interleukin 12 receptor subunit beta 1)
- IL12RB2 (interleukin 12 receptor subunit beta 2)
- ODC1 (ornithine decarboxylase 1)
- TAC1 (tachykinin precursor 1)
- TNF (tumor necrosis factor)

Gene list: Cholera Toxin
Link: http://ctdbase.org/detail.go?type=chem&acc=D002772
